ZNF683 (zinc finger protein 683)
Homo sapiens, ChEA3 tissue library, retina

Content: genes co-expressed with the factor in samples of this tissue

Co-expressed genes (300):
RP11-267C16.2, RP11-80F22.16, OR5M12P, TOMM22P1, NDUFB4P11, CTD-2593A12.3, AP000648.3, DEFB121, HNF4GP1, OR10J6P, MTCO1P54, AK6P1, AC012075.1, CLUHP11, OR56B2, RP11-1267H10.4, DNAJA1P1, PRG3, RP11-332E19.1, MTCO2P33, RFPL4AP7, RPL12P46, PRSS3P1, CYP3A54P, OR4A6P,
RP11-744K17.8, RP11-515C16.7, RP11-529O20.2, RP11-137D19.1, RP11-318I4.2, MEP1AP4, RP11-321E2.6, OR8B3, MTND1P30, EIF4A2P5, MTND4LP18, RP13-644M16.4, AC098817.5, RP11-552J9.11, RP11-313I2.6, TMCC1P1, RP11-294C11.7, RP11-360A9.3, RP11-512N21.1, NOTCH2P1, TRBV7-6, OR13D2P, HMGB1P38, RPL12P36, CTA-125H2.3,
AC018892.8, MTCO2P23, RAB11AP2, OR1I1, TRAV10, RPIAP1, MTND3P12, TRAV35, OR2J3, RP11-536C10.19, FXNP1, CTD-3073N11.5, RP1-272E8.2, AC092570.4, OR2W5, SNURFL, OR6C66P, CES1P2, AP000351.4, KRTAP19-9P, SSX14P, MAS1LP2, RP3-491M17.1, OR1X1P, OR2T4,
CTSLP8, OR4D10, RP11-356M17.1, IFNL1, UGT2B25P, HMGB1P18, LILRP2, RP11-115A15.4, PRELID3BP2, OR7E37P, OR2AH1P, CALR4P, IL9RP2, AC008984.7, RFPL4AP6, RP11-692E14.1, DEFB136, OR1A1, OR1X5P, BPIFA2, CLECL1, OR7E163P, U82671.8, OR6R1P, OR5AN1,
SPATA16, RP11-436P7.1, MTND3P24, IGKV3-25, SPANXN5, CPN1, TRGJP1, OR2V2, RP11-622A1.1, OR7K1P, APOOP2, RP11-793H4.1, OR52A5, RP11-148O7.2, TREML4, RP5-859I17.3, RP11-397K18.1, FGF6, S100A12, CDY14P, CDY23P, VN1R40P, RP11-245G13.1, RP11-241N4.2, RP11-19P22.6,
AC018880.1, ACCSL, KRT18P35, OR5H2, RP5-884C9.3, OR5H7P, USP9YP6, FAM166AP9, SIGLEC21P, TRAV4, RP11-109F19.1, RP11-366M4.18, CTB-23I7.3, RP11-529G21.3, RP5-1024G6.9, RPL21P66, ZACNP1, MTCO2P32, GU182343.1, AC093084.1, AC005626.3, IGHVIII-26-1, AC011233.2, RP11-572H4.1, CTB-83J4.3,
RP3-378P9.1, RP11-453O22.1, RP11-375N9.2, XAGE1A, AC007967.4, HLA-DQB3, IGHVII-49-1, RP11-272G22.1, OR2AS2P, CDY20P, TULP3P1, OR4A21P, RP11-275N1.3, OSBPL9P1, RP11-193H5.7, CENPUP2, PAX4, AZGP1P1, OR8U3, TXNP5, TNP1, CTD-3093B17.2, RP11-370P15.1, FAM197Y1P, RP11-762J3.1,
RP11-74M13.5, KRT84, RP11-651H2.1, NUTF2P8, ATP5MGP5, AC090955.5, KRTAP25-1, AC008834.2, RP1-128M12.3, RP3-340H11.2, TAS2R41, OR5K4, RP3-377O6.2, RP11-74M13.6, RP11-359H3.4, RP11-325L12.3, OR2M1P, RP11-193H5.9, RUFY4, NPM1P51, NDUFB4P7, SASH3, RP11-670N15.2, TSPAN16, RP11-578F21.6,
AE000659.41, RP11-101B14.4, MRPS36P5, PUDPP1, RNF19BPX, RP11-585K6.2, RP11-432M8.20, AC009263.2, IGKV3OR22-2, AL591704.9, MTCO1P35, OR51N1P, VN1R79P, RNASE12, CTA-313A17.5, TLR8, RPL30P6, OR4R3P, GP9, OR13Z2P, AC092638.2, RP4-612B18.3, HNRNPA1P51, BPIFB2, QTRT1P1,
SAP18P1, TACC1P1, SLC6A21P, RP11-344G13.2, RP11-603B13.1, RP11-187E13.3, AF003529.2, GRPEL2P3, RAC1P6, OR5BA1P, DDX43P2, OR7E87P, IGKV3D-11, BMX, FANCD2P2, OR8H3, OR9S24P, NDUFB9P3, HMGN2P31, RP11-513D4.1, BTBD7P2, IFNA4, RP4-666O22.3, OR8J2, CTD-2127O16.2,
MS4A6E, TPM3P2, ABCB10P1, OR1D5, RP11-512G4.1, GSTA6P, RP11-497J7.4, RP11-522B15.6, GOLGA6L11P, OR2L2, BX682235.1, CYP2C59P, SNRPD2P2, RP11-513D4.3, RP11-795A2.2, OR6C5P, RXFP2, MED15P7, MTND6P33, TRBV5-2, GEMIN2P1, RP13-77O11.12, RP11-68D16.2, AC009500.2, AQP2,
RP11-404E12.1, OR9I1, PPBP, OR10AB1P, RP11-25C15.1, RPS29P28, HSPD1P21, RP11-200A13.1, CTD-2218K11.3, RP11-419L20.2, KRTAP20-2, RP11-58O3.1, SLC35G4, EEF1GP4, RP11-281O15.2, TVP23CP1, TRAV27, RP11-638D14.1, TAAR3P, RP11-403I13.9, CTD-2200P10.3, IGLVVI-25-1, RP11-728L1.1, OR10J4, RP11-432M8.1
